GO0043085 positive regulation of catalytic activity
Homo sapiens, miEAA, miRWalk GO mature

microRNAs (114):
- hsa-let-7a-5p
- hsa-let-7b-5p
- hsa-let-7e-5p
- hsa-miR-1-3p
- hsa-miR-100-5p
- hsa-miR-103a-3p
- hsa-miR-10a-5p
- hsa-miR-122-5p
- hsa-miR-1229-3p
- hsa-miR-124-3p
- hsa-miR-125a-5p
- hsa-miR-125b-5p
- hsa-miR-1296-5p
- hsa-miR-1301-3p
- hsa-miR-1303
- hsa-miR-130a-3p
- hsa-miR-130b-3p
- hsa-miR-132-3p
- hsa-miR-136-5p
- hsa-miR-143-3p
- hsa-miR-145-5p
- hsa-miR-146b-5p
- hsa-miR-148a-3p
- hsa-miR-148b-3p
- hsa-miR-149-5p
- hsa-miR-150-5p
- hsa-miR-151a-3p
- hsa-miR-153-3p
- hsa-miR-155-5p
- hsa-miR-15a-5p
- hsa-miR-15b-5p
- hsa-miR-16-5p
- hsa-miR-17-5p
- hsa-miR-181a-5p
- hsa-miR-181b-5p
- hsa-miR-181c-5p
- hsa-miR-181d-5p
- hsa-miR-182-5p
- hsa-miR-183-5p
- hsa-miR-186-5p
- hsa-miR-191-5p
- hsa-miR-192-5p
- hsa-miR-193b-3p
- hsa-miR-195-5p
- hsa-miR-196a-5p
- hsa-miR-196b-5p
- hsa-miR-197-3p
- hsa-miR-19a-3p
- hsa-miR-19b-3p
- hsa-miR-200b-3p
- hsa-miR-200c-3p
- hsa-miR-204-5p
- hsa-miR-20a-5p
- hsa-miR-21-5p
- hsa-miR-215-5p
- hsa-miR-221-3p
- hsa-miR-222-3p
- hsa-miR-23a-3p
- hsa-miR-23b-3p
- hsa-miR-24-2-5p
- hsa-miR-24-3p
- hsa-miR-26a-5p
- hsa-miR-296-5p
- hsa-miR-29a-3p
- hsa-miR-29b-3p
- hsa-miR-29c-3p
- hsa-miR-30a-5p
- hsa-miR-30b-5p
- hsa-mir-31
- hsa-miR-31-5p
- hsa-miR-32-5p
- hsa-miR-320a-3p
- hsa-miR-324-3p
- hsa-miR-330-5p
- hsa-miR-331-3p
- hsa-miR-335-5p
- hsa-miR-339-5p
- hsa-miR-33a-5p
- hsa-miR-340-5p
- hsa-miR-34a-5p
- hsa-miR-34b-3p
- hsa-miR-34b-5p
- hsa-miR-34c-5p
- hsa-miR-361-5p
- hsa-miR-365a-3p
- hsa-miR-375-3p
- hsa-miR-377-3p
- hsa-miR-378a-3p
- hsa-miR-378a-5p
- hsa-miR-429
- hsa-miR-449a
- hsa-miR-451a
- hsa-miR-455-5p
- hsa-miR-484
- hsa-miR-502-3p
- hsa-miR-503-5p
- hsa-miR-562
- hsa-miR-615-3p
- hsa-miR-615-5p
- hsa-miR-630
- hsa-miR-671-5p
- hsa-miR-7-5p
- hsa-miR-744-5p
- hsa-miR-769-5p
- hsa-miR-877-3p
- hsa-miR-877-5p
- hsa-miR-9-5p
- hsa-miR-92a-3p
- hsa-miR-93-3p
- hsa-miR-93-5p
- hsa-miR-941
- hsa-miR-96-5p
- hsa-miR-98-5p
- hsa-miR-99a-5p
